PKC-theta messenger RNA (PRKCQ mRNA)
Therapeutic Target Database, literature-reported target

Gene: PRKCQ
Synonyms: Protein kinase C theta type (mRNA); PRKCT (mRNA); NPKC-theta (mRNA)
Class: mRNA target
EC number: EC 2.7.11.13
Function: In TCR-CD3/CD28-co-stimulated T-cells, is required for the activation of NF-kappa-B and JUN, which in turn are essential for IL2 production, and participates in the calcium-dependent NFATC1 and NFATC2 transactivation. Mediates the activation of the canonical NF-kappa-B pathway (NFKB1) by direct phosphorylation of CARD11 on several serine residues, inducing CARD11 association with lipid rafts and recruitment of the BCL10-MALT1 complex, which then activates IKK complex, resulting in nuclear translocation and activation of NFKB1. May also play an indirect role in activation of the non-canonical NF-kappa-B (NFKB2) pathway. In the signaling pathway leading to JUN activation, acts by phosphorylating the mediator STK39/SPAK and may not act through MAP kinases signaling. Plays a critical role in TCR/CD28-induced NFATC1 and NFATC2 transactivation by participating in the regulation of reduced inositol 1,4,5-trisphosphate generation and intracellular calcium mobilization. After costimulation of T-cells through CD28 can phosphorylate CBLB and is required for the ubiquitination and subsequent degradation of CBLB, which is a prerequisite for the activation of TCR. During T-cells differentiation, plays an important role in the development of T-helper 2 (Th2) cells following immune and inflammatory responses, and, in the development of inflammatory autoimmune diseases, is necessary for the activation of IL17-producing Th17 cells. May play a minor role in Th1 response. Upon TCR stimulation, mediates T-cell protective survival signal by phosphorylating BAD, thus protecting T-cells from BAD-induced apoptosis, and by up-regulating BCL-X(L)/BCL2L1 levels through NF-kappa-B and JUN pathways. In platelets, regulates signal transduction downstream of the ITGA2B, CD36/GP4, F2R/PAR1 and F2RL3/PAR4 receptors, playing a positive role in 'outside-in' signaling and granule secretion signal transduction. May relay signals from the activated ITGA2B receptor by regulating the uncoupling of WASP and WIPF1, thereby permitting the regulation of actin filament nucleation and branching activity of the Arp2/3 complex. May mediate inhibitory effects of free fatty acids on insulin signaling by phosphorylating IRS1, which in turn blocks IRS1 tyrosine phosphorylation and downstream activation of the PI3K/AKT pathway. Phosphorylates MSN (moesin) in the presence of phosphatidylglycerol or phosphatidylinositol. Phosphorylates PDPK1 at 'Ser-504' and 'Ser-532' and negatively regulates its ability to phosphorylate PKB/AKT1. Calcium-independent, phospholipid- and diacylglycerol (DAG)-dependent serine/threonine-protein kinase that mediates non-redundant functions in T-cell receptor (TCR) signaling, including T-cells activation, proliferation, differentiation and survival, by mediating activation of multiple transcription factors such as NF-kappa-B, JUN, NFATC1 and NFATC2.

Drugs by highest clinical status
Investigative: ISIS 109351; ISIS 109352; ISIS 109353; ISIS 109355; 4-(1H-indol-6-ylamino)-5-styrylnicotinonitrile (inhibitor); 4-(1H-indol-5-yloxy)-5-styrylnicotinonitrile (inhibitor); ISIS 109354; 4-(1H-indol-5-ylamino)-5-styrylnicotinonitrile (inhibitor); 4-(3H-indol-4-ylamino)-5-styrylnicotinonitrile (inhibitor); 8-Octyl-benzolactam-V9 (inhibitor); PROSTRATIN (inhibitor)
